Gene list: Xanthoma
Species: Homo sapiens
Database: Harmonizome dataset DisGeNET Gene-Disease Associations
Link: https://www.disgenet.org/browser/0/1/0/C0221253
Set type: disease
Association: gene-disease associations curated from genetic association studies
Measurement: genetic association by data aggregation from genome-wide association and other genetic association studies

Genes (34):
ALOX5AP APOC2 CYP27A1 APOA2 LDLRAP1 APOA1 CAD ALOX5 PTGS1 G6PC1 GPC1 PPP1R17 IL6 SLC37A4 ABCA1 ADH1A CXCL8 LDLR APOB ABCG5 GYPA TTPA ABCG8 CETP LPA
CXCL3 CEACAM5 EPHX2 TYRP1 GHR JPH3 APOE PCSK9 CD163
